Immunoglobulin G
Homo sapiens, Enrichr library PhenGenI Association 2021

Set type: genes mapped to variants associated with a trait
Resource: https://www.ncbi.nlm.nih.gov/gap/phegeni

Genes (27):
EDN1, HLA-DRA, HLA-DQA2, ARMC9, KLKB1, CNTNAP5, TOMM22P6, LINC00930, MTCO3P1, MIR1302-4, HLA-DQB1, KCNK10, CCDC83, CREB1, RASGRP3, CAND1.11, OTOL1, KCNH1, TNFRSF13B, BTNL2, F12, C15orf32, GRK6, HISLA, HLA-DQA1,
TSN, HLA-DRB1
